regulation of phosphoprotein phosphatase activity
Mus musculus, miEAA, miRPathDB GO Biological process mature

microRNAs (3):
mmu-miR-291b-5p, mmu-miR-291a-5p, mmu-miR-16-5p
